COLO775
Homo sapiens, Harmonizome dataset CCLE Cell Line Gene CNV Profiles

disease: leukemia (Cell Line Ontology, CLO_0002559)

Set type: cell line
Association: gene-cell line associations by copy number variation of gene across cell lines
Measurement: copy number variation by microarray

High copy number (263):
MIR3679, VWC2L-IT1, VWC2L, COPS2, NDUFAF4P1, MIR4716, SECISBP2L, FBN1, CYP4F12, COL9A1, COL19A1, EID1, CEP152, SHC4, GALK2, SPANXN5, TEX9, MNS1, FAM135A, RIMS1, RFX7, SLC17A5, EEF1A1, CD109, OOEP,
DDX43, KHDC3L, KCNQ5-AS1, OGFRL1, SDHAF4, RSL24D1, KHDC1L, KHDC1, DPPA5, MIR3680-1, MIR3680-2, DTWD1, FGF7, NEDD4, FAM227B, MIR4282, MIR628, CGAS, MTO1, PIERCE2, LINC00472, MIR30C2, MIR30A, DNAAF4, KCNQ5,
MIR1266, PIGB, GNB5, BCL2L10, SSX8P, SSX7, CCPG1, SMAP1, DNAAF4-CCPG1, YY1AP1, PYGO1, PRTG, B3GAT2, GLDN, RAB27A, MYO5C, LEO1, TMOD2, LYSMD2, TMOD3, MAPK6, SCG3, DMXL2, MIR4713, TIPE3,
CYP19A1, ONECUT1, SPATA6, ARPP19, ATOSA, WDR72, MYO5A, GLOD4, APLF, FCN1, MIR3689D2, MIR3689A, FCN2, MIR3689B, MIR3689F, MIR3689E, MIR3689C, MIR3689D1, UNC13C, LOC401557, OLFM1, FAM27E5, COL5A1, ARNT, MIR548A2,
MSI2, ISL2, MINDY2, HSP90AB4P, FAM81A, SLTM, BNIP2, GCNT3, GTF2A2, MIR2116, LDHAL6B, TYRO3P, ZNF280D, NRG4, FBXO22-AS1, FBXO22, CIMAP1C, DNM1P35, MIR4313, PAEP, PPP1R26, PPP1R26-AS1, OBP2A, LOC645752, LCN1, PIERCE1,
MRPS2, FOXB1, CCNB2, ALDH1A2, RNF111, PIK3R3, LOC145783, MYO1E, MYLIP, MIR4639, TMEM250, NACC2, KCNT1, SOHLH1, LCN9, AQP9, GLT6D1, LINC01502, GOLGA6A, MAN2C1, NEIL1, MIR631, COMMD4, SNAPC4, GOLGA6C,
GOLGA6D, PRMT2IP, TSPAN3, ENTR1, PMPCA, CAMSAP1, DNLZ, CARD9, TMEM266, UBAC1, UBL7-DT, UBL7, ADAM10, LOC283731, ETFA, C2CD4A, GMPR, RBPMS2, MIR1272, PIF1, PLEKHO2, LOC253044, PPCDC, LINC00597, SCAMP5,
LINGO1, C9orf163, PSTPIP1, DTNBP1, SEC16A, INPP5E, POLR2M, MAMDC4, PHPT1, EDF1, TBC1D7, LOC100130357, LHX3, SIN3A, NRARP, ISLR2, ISLR, SNX33, CSPG4, STRA6, ICE2, SEMA7A, MIR3621, LRRC26, LOC729739,
CYP11A1, IGDCC3, PCLAF, OAZ2, TRIP4, EDC3, CLK3, CD83, MCUR1, PDCD7, KBTBD13, CLPX, UBAP1L, SPG21, ANKDD1A, NOL7, RANBP9, ZNF609, ARID3B, SCAMP2, LCN8, FAM219B, MPI, LINC02907, C8G,
FBXW5, LCN12, FOXQ1, RPP25, COX5A, HCN4, MIR4479, FOXF2, RCN2, CILP, TRAF2, IMP3, ATXN1, TCF12, MYZAP, SNUPN, GFOD1, GCOM1, MIR4292, AJM1, UBE2Q2, PTPN9, C2CD4B, TMEM203, ANAPC2,
SLC34A3, SSNA1, NDOR1, CIMIP2A, TPRN, TUBB4B, RNF208, RNF224, CYSRT1, LINC00926, CCDC33, LIPC

Low copy number (481):
HSD17B13, KLHDC4, SPON1, LINC00571, ABHD17B, MIR5705, CDC42BPB, C9orf85, WBP1L, AMN, FAM163A, GALC, TOP3B, GYPB, CHD8, KCTD8, YPEL1, HIC2, ZDHHC23, CCDC191, FAM177A1, LRRC74BNL, P2RX6P, SLC7A4, P2RX6,
PPM1F, PEX14, GPC5, TRAF3, NT5M, HS6ST2, CLRN3, SERPIND1, NPS, FOXI2, POM121L4P, TMEM191C, CLDN5, LINC00895, MIR301B, MIR130B, UFD1, CRKL, MKI67, LRRC74B, AIFM3, TUBGCP2, ZNF511, SPRN, FUOM,
ECHS1, CALY, MIR3944, PRAP1, MIER2, PPIL2, CTAGE7P, MIR4297, GLRX3, SNAP29, SCART1, TMEM191A, KLHL22, EPS15, DGCR6L, MIR1286, RTN4R, TUBA8, PEX26, ANKRD62P1-PARP4P3, SRP54, LINC00221, GP1BB, SEPT5-GP1BB, SEPTIN5,
PRODH, C22orf39, MRPL40, GRAMD1C, AHDC1, CCT8L2, ANP32AP1, BNIP3, LINC01164, PPP2R2D, CSNK1A1P1, LOC145845, THAP7-AS1, MIR378C, LINC02870, PWWP2B, NKX6-2, LINC01168, ADAM8, MIR3942, C10orf143, EBF3, TRIO, ZNF74, MIR4510,
SDF2L1, LOC100507651, PPP1R15B, FLJ41941, MIR648, TBX1, ATP6V1E1, CECR2, PTPRE, HSFY1P1, THAP7, LZTR1, TSSK2, ESS2, LRRC27, ADGRA1, ORM2, MIR4761, MIR3198-1, SCARF2, PTPRJ, MICAL3, YDJC, CECR3, TMEM121B,
HDHD5-AS1, DGCR11, DPH6, TPTEP1, UBE2L3, RASGEF1A, CDIN1, MEIS2, GSC2, ABCC4, CNTN5, PITPNC1, BID, MED15, PI4KAP2, DPYSL4, CDC45, IL17RA, ADA2, CECR7, HDHD5, DGCR5, UTF1, VENTX, MIR202,
KNDC1, PAOX, MGMT, HPSE2, LRRK1, PCSK5, ATG5, BCL2L13, SGCG, USP18, MAPK1, COMT, POPDC3, MIR185, LIN28B-AS1, CCDC116, DGCR2, LOC284865, LINC00896, ZDHHC8, LOC388849, RANBP1, TRMT2A, MIR3618, MTRES1,
GAB4, DTHD1, SOAT1, ANK1, PRDM1, FRG2B, POPDC1-AS1, TXNRD2, LIN28B, HACE1, ZNF280A, ZNF280B, MIR1306, QRSL1, CRYBG1, COL6A3, PRAME, LOC648691, DGCR8, STK32C, RTN4IP1, JAKMIP3, BEND3, SLC25A1, KCNIP4,
DEFB109A, GGTLC2, POM121L1P, SLC7A1, HIRA, PTPRK, SEC63, INPP5A, IKZF1, PDSS2, PI4KA, MC3R, ARVCF, DGCR6, TANGO2, TMEM191B, PI4KAP1, RIMBP3, NR2E1, OSTM1, CDH13, SUMO1P1, SESN1, CEP57L1, POPDC1,
ZNF217, RTF2, FAM209A, FAM209B, GCNT7, AURKA, CASS4, CSTF1, MIMS2, GNB1L, RTL10, LOC100422737, XKR3, SNX3, CLTCL1, CIMIP1, PFDN4, TCERG1L, SALL4, TFAP2C, ZFP64, LINC00900, CBLN4, FAM66A, SPO11,
ARMC2, MTRNR2L3, ERCC2, IGLL5, LINC00222, HELZ2, CFAP46, GGT3P, ZBP1, ARHGAP42, SOX18, RGS19, TCEA2, LKAAEAR1, MIR941-2, MIR941-1, MIR941-4, MIR941-3, ABHD16B, TPD52L2, C20orf204, MIR647, MIR1914, SAMD10, PRPF6,
UCKL1, UCKL1-AS1, ZNF512B, PPP4R1L, MLPH, CEP126, MIR650, ANGPTL5, RBM38, CFAP300, MIR4325, SRMS, FNDC11, PTK6, TMEM123, MIR3194, MIR4532, PPDPF, PMEPA1, PCK1, NPBWR2, CADM1, OPRL1, MMP8, MMP1,
MMP10, CTCFL, DPM1, MMP20, MOCS3, KCNG1, MIR645, MMP27, BCAS4, RIPOR3, PARD6B, LRBA, WTAPP1, MMP3, SPATA2, TRERNA1, CEBPB, PEDS1, PEDS1-UBE2V1, UBE2V1, BMP7, STMN3, RAE1, MIR3920, TNFRSF6B,
GNAS, MIR296, MIR298, GNAS-AS1, BIRC2, BIRC3, AFG1L, ZGPAT, EEF1A2, LIME1, SLC2A4RG, FOXO3, DHRS4L2, DOK5, LOC100506384, DNAJC5, CYP24A1, NPEPL1, STX16, STX16-NPEPL1, MMP12, RNF114, RAB22A, BMS1P20, DDI1,
ADNP, RAD54L2, NELFCD, MMP13, DCUN1D5, COL20A1, FAF1, ARFRP1, CHRNA4, KCNQ2, ARFGAP1, MIR4326, SNORD12C, SNORD12, SNORD12B, ZFAS1, FLJ16779, MIR124-3, BIRC7, MIR3196, NKAIN4, YTHDF1, MIR4758, MMP7, MIR4533,
SLC9A8, APCDD1L, PPP1R3D, FAM217B, SYCP2, RTEL1, RTEL1-TNFRSF6B, ARFGEF2, CABLES2, RBBP8NL, RPS21, LINC01056, LINC00029, DGKI, MIR1257, EDN3, ATP5F1E, CTSZ, ZNF831, CDKN2C, ZNFX1, KCNB1, MIR646HG, ATP9A, DDX27,
OGFR, MRGBP, VAPB, CDH26, YAP1, LINC00494, MIR4693, DPH6-DT, PREP, BHLHE23, PSMA7, HRH3, ADRM1, LAMA5, VPREB1, SLMO2-ATP5E, PRELID3B, TUBB1, CSE1L, PCYT1B, DPH3P1, COL9A3, TCFL5, B4GALT5, MIR133A2,
SLCO4A1-AS1, SLCO4A1, RWDD2A, PGM3, LSM14B, MTG2, SSH3, ANKRD13D, TBC1D32, GID8, SLC17A9, LINC00659, PTPN1, APCDD1L-DT, SNAI1, TSHZ2, CASC8, MIR1-1, CRMA, SOBP, PREX1, TBC1D10C, RAD9A, PPP1CA, CLCF1,
OSBPL2, C11orf86, PC, NFATC2, STAU1, DIDO1, PTGIS, DOP1A, GATA5, ME1, KDM2A, GRK2, CELA3A, SLC1A1, SS18L1, POLD4, RHOD, PCMTD2, NCOA3, LOC100131496, MIR1-1HG, SCML4, POU5F1B, MIR3616, SYT12,
LINC00226, ADAM6, KDM6A, TP53RK, SLC2A10, ZMYND8
